Organism: Homo sapiens
Source: DisGeNET, all sources
Class: Disease or Syndrome

Score 0.3 or more (2):
HMGB1, THBD

Score below 0.1, mostly text-mined (16):
IL10, TNF, ACE, GABPA, GRM5, IL1A, IL1B, IL2, IL4, CXCL8, MPZ, NFE2L2, PPARG, STAT3, TRPV4, NLRP3

Disease: Neuropathy, Painful
UMLS: C1850383
